Organism: Drosophila melanogaster
Source: Alliance of Genome Resources disease annotations
Evidence codes: IEA electronic annotation

Associated genes (3):
- Prps (Phosphoribosyl pyrophosphate synthetase): implicated via orthology, IEA based on PRPS1 (Hsa)
- CG2246 (uncharacterized protein): implicated via orthology, IEA based on PRS1 (Sce)
- Ptx1 (Ptx1): implicated via orthology, IEA based on PITX2 (Hsa)

Disease: Arts syndrome
An X-linked disease that is characterized by profound congenital sensorineural hearing impairment, early-onset hypotonia, delayed motor development, mild to moderate intellectual disability, ataxia, and increased risk of infection and has material basis in mutations of the PRPS1 gene.
Identifier: DOID:0050647
Synonyms: ARTS; fatal X-linked ataxia with deafness and loss of vision; lethal ataxia-deafness-optic atrophy; lethal ataxia with deafness and optic atrophy; MRXS18; MRXSARTS
Parent terms: is a syndromic X-linked intellectual disability; is a syndrome; is a Ataxia; is a Deaf-Blind Disorders
